# MAP2K7 (mitogen-activated protein kinase kinase 7)

Organism: Homo sapiens
Source: KEA3, STRING library
Content: functional partners from STRING

Associated proteins (1964):
LPAR3, RAPGEF1, DKC1, WDR17, NPPA, GRM1, CASP4, AJUBA, HPX, MYO3A, FRK, TLR9, CNR2, DDX41, ERVW-1, MMP13, PLCE1, TOP2A, H4C12, EEA1, AXIN2, PRNP, PLOD1, BCL3, CDK4,
NPY, WT1, FGFR2, PAK1, IGFBP3, MMUT, CREBBP, WFDC1, TRIM33, ADORA3, CEBPA, KSR2, CDC20, FOXA2, CALU, BCL10, MMP9, RIPK2, SRSF1, STK33, EDN1, FAF1, ELANE, ELN, TFRC,
NME2, RPS6KA3, LRRK2, NEDD4, REM1, UBE2E3, GRIA1, CASP3, CDKN1C, FGF13, NUAK2, CD1C, VHL, ARID2, PPP2R5D, RAC1, MLH1, HSPB1, FGF23, SOCS2, DNMT1, SRRM1, RAD51, LPIN2, CORT,
CACNA1D, CD1D, BAP1, CRTC1, FOXP3, ADRA2B, FYB1, GIT1, SOX17, MX1, TRIP10, MEF2D, PLEK, EFNB2, KDM5B, UBE2L3, CDA, BSG, AVPR2, H4C3, CXCL14, CAMK1G, SOCS5, SUMO1, ADGB,
PFN2, RAB30, MMP10, NEK2, YAP1, WNT10B, VRK1, AXL, KRT18, MKNK2, RRM2, ZFP36, CALD1, MYCN, RREB1, HDAC8, HTR7, SOS2, GPER1, IRS4, ACP5, ITGAX, USP9X, PDGFB, PRKN,
RAP1B, EPGN, INS, NTRK2, ARHGDIA, DLL1, SRGAP2, MYL9, GRB7, PLAT, CARD10, PSKH1, MAT2B, CTLA4, GRP, NPS, RAB7B, USF2, EML4, LGALS4, CDK2, GSTP1, DKK3, IL3, CSF1R,
MAP1LC3A, CS, MAP3K1, MAP3K5, SP1, HSPA4, RASA4, UBE2I, CSRNP1, MAP3K4, TAB3, FOXO3, PDGFD, BRAP, MCL1, PTPA, MAP3K14, KLF4, IL15, CHST14, AKTIP, SRGAP3, PDCD1LG2, PLA2G10, VEGFC,
H2AC18, RND3, NOD1, ITPR3, BCR, TUBA1A, DUSP16, NCF1, PCLO, RPL22L1, SPINK1, CRADD, MXI1, ITIH4, STC1, COL1A1, MPO, PEAR1, MYO3B, WASL, DCC, KLK3, DUOX2, PLD2, MBP,
TJP1, BCL2A1, BMPR1A, ARHGEF7, CACNB3, MAPK8IP3, PPP5C, CASR, TAB2, RIN1, SENP3, SMAD4, TYRO3, CDK5, GLI2, CA2, MRAS, NME1-NME2, MUC5AC, ATM, CDC37, CLEC11A, ETV5, PGLYRP3, FASN,
PECAM1, STK10, ANXA2, RAC2, STUB1, ESRRB, FOXO4, RALB, SUFU, CXCL12, ZEB1, FOSB, PDE4D, CYBA, DLK1, PKN1, LRP5, TCFL5, CCL4, CTRL, PHLPP1, NUMB, EIF5B, SIRT6, ZSCAN16,
CANX, EPO, DIABLO, NF2, ACTB, PSMD5, HMGA2, GABPA, MAGI3, E2F1, CXCR2, ILK, DNMT3A, AMH, GCAT, ATP7A, CD69, AMY2B, SDHC, MSH6, LCP2, RIT1, SOX30, CXCR4, TGFA,
BAD, PTGER1, IL6, PTK2, CTTN, CDH17, GK, APBA2, OPRL1, IFNAR1, NCOA1, PAX3, DVL1, FLT1, PTPRR, DUSP12, RHOU, TBR1, NOX5, FYN, CD44, E2F6, IL2, MAP2, CAT,
AMY2A, FKBP1A, NOTCH1, RHOF, G6PC1, HMGCR, MYD88, RET, GSN, THPO, AR, TYRP1, SUZ12, TEK, EDNRA, WDR64, NRG1, MYH11, TRADD, HK2, TNFAIP3, CDK6, BMPR2, RHEB, LMNA,
HSP90AA1, ADRB3, BCAR3, H3-7, CX3CL1, SHC2, SOCS1, TH, AGXT, PTPRC, GRK2, GATA3, SLC25A16, CD274, ACVR1C, SLC12A3, CAMP, POLE, EZH2, RHOBTB1, KMT2B, PPP3CA, MUC4, PEF1, ABL1,
CXCR1, AKR1B1, NTS, SALL4, TGFB2, DUSP6, PKD1, NEDD8, DLG4, CEACAM5, UPK2, NR2C1, CD38, OLIG2, ALB, GNAO1, EGF, CCL11, ROS1, POMC, NFE2L1, MST1, CASP10, BCL2L2, ILKAP,
TJP3, AURKB, FSHR, PRDM14, TRIP12, BCL2L10, FRRS1L, ZYX, PROM1, DNAJB11, AURKA, SPARC, PIK3R4, VRK3, ARID1A, USP7, SP3, TRAF7, ADAM10, SETD2, FN1, PDE5A, NFATC4, PAK2, PRKCQ,
HDAC5, DUSP4, PTS, UCK1, ZAP70, LYN, ATF2, DCN, SPTLC1, PCSK9, XIAP, GRAP2, SOX5, EPM2A, PPARGC1A, CCN1, TNS4, ERRFI1, LIMK1, CYCS, STX12, BECN1, NPM1, CAPN2, CXCL8,
ITGA6, CDH1, SOX9, CARD11, RUNX3, CYP2B6, RAPGEF3, LEP, UBE2D3, CAPN14, PPP6C, PXN, BIRC6, TMPRSS2, PHB2, PRL, CA9, SMAD2, ATG7, DRD5, PDE3B, DNAJC6, AKAP12, TFG, HPGDS,
PTPN6, ENG, BATF, IL6ST, CCNB2, IGFBP2, MGAM, APOD, PSMA6, IL10, CUX1, ISG15, WNT6, WNT9B, CCDC6, MAPK6, ACVR2A, MAX, SMUG1, SEMA3A, SIRT3, IL1R1, MYLK, ITPKB, CDC25C,
TRAF5, KRAS, UBB, TNIK, GPNMB, YWHAZ, PDGFC, H4C1, RALGDS, ALAS1, ZNF622, ARL8B, RELB, GTF2IRD2, PPM1D, ELAVL1, IHH, GCG, SPP1, TNFRSF10B, PPIG, PTCRA, SOX7, CDC14A, CACNG3,
ADORA1, HDAC1, DSTYK, SPRED1, WWOX, PPARG, ERBB3, DUSP1, INSR, TP53, WDR83, KIAA1549, CDH5, ITIH1, SEMA4F, NOP53, STRN3, H4C5, DLC1, LAG3, IRF5, EIF4A2, MMP8, GATA4, FOXE1,
MXD1, OCLN, SKP1, ARF3, MAP4K1, MAPK15, REN, SOX1, VLDLR, CTNNB1, IPO7, TSHB, SMARCA4, SHC3, NOX4, MARK3, RPS6KA6, MEGF10, RBL1, MAP3K12, TBXT, MAPK10, RND1, PIK3R2, CAPN1,
FGF7, CSF3, MKNK1, MST1R, FGF2, CCR2, FGF10, LPIN3, PDYN, NCOA3, ADRA2C, KL, CAPN5, PPP2CA, SDC1, GJA1, MYL2, SMYD3, PGLYRP1, HGF, RHOH, SLFN11, TNFRSF8, CCND2, EIF2AK3,
FSHB, MATK, GGT2P, IRS1, PMAIP1, RBMS1, ETS2, CNR1, RIPK1, PDGFRA, PKM, NOTCH3, KEAP1, HEY1, LDLR, TNIP1, MARK2, SACK1A, WNT7A, GATA1, UCN, NCOR1, MET, TLR2, NQO1,
PLCG1, CTSB, CAMK1D, TRIP11, SIL1, IL2RA, GRIN1, KRT8, NPDC1, SPRY1, IGF1R, PIK3C3, VAV2, CFL1, GNA11, AXIN1, MAPT, NEK6, GSR, NR3C2, CDK7, WDR18, TIAM1, JUND, NFKB2,
TLR8, ARC, AGTR1, ABCB1, GGT1, PSMA3, TLR7, DRD2, ARHGEF2, PLA2G4A, CUL1, ASXL1, IL33, MYCBP2, SMAD9, TTYH1, POSTN, STAT3, BCL2L11, CRYBA1, MAPK7, HNF1A, OSM, LRRC7, BLNK,
ALDOA, RASA1, TRAF2, MAP3K2, TGFBI, STMN1, A2M, JAK3, RECK, SIRT2, MAPKAPK2, TET1, BATF3, TPM1, PIM2, GFAP, PFN4, JUN, GAST, STX2, RGS19, ERBB2, PRKCZ, NCOR2, MYB,
BIRC2, DLL4, MAPKAP1, LRRC1, KDM4A, JAG1, NCF2, TBK1, NFKBIA, ANTXR1, NAIP, MAPK8IP1, PKDREJ, WNT11, LRPAP1, RETN, TSSK2, WAS, AKT1, TIPRL, FCGR1BP, TNFRSF10A, STRN4, EPOR, F2R,
SPRED3, GNAI2, PPP3R1, TCF3, SLC5A5, CDC5L, TBCE, PTF1A, SP8, MAPKAPK5, SQSTM1, DRD3, HIF1A, PIK3R3, S1PR1, MITF, ALAS2, FLT3, FBXO11, BIK, PTPN7, GATA6, ATF3, RICTOR, DAB1,
LIF, SMAD7, E2F5, KDM5A, LMNB1, STYK1, TNS3, FRRS1, PTK2B, IRF4, CHD8, PAWR, MYOCD, LOX, EDA, STAT6, NCAM1, ZEB2, MAP4K4, SULT1E1, ARPC1A, PIK3R5, HSPG2, DOCK1, DOLPP1,
SLC2A3, LEF1, GRIA2, AKAP9, NF1, CUL3, FOXL2, PPP1R9B, BHLHA15, KMT2C, POU3F2, GMDS, SOX2, CYTIP, KMT2D, PSMD4, UBTF, MXD4, MAP1B, TRPM6, SKP2, FAT1, NUP153, EZR, RPS6KA1,
CDH12, NAMPT, DROSHA, MAP3K8, GHRL, LCK, TNFSF11, NLRP3, KDR, POTEF, JAG2, ATIC, NFKB1, OPRD1, NOS2, CDK16, H4C4, SYP, TNFRSF1B, MMP1, PRKG1, TAF5, EGFR, COMMD1, TFPI2,
RASSF1, NEDD4L, ADCY5, MAP2K2, ITGAE, POLK, SMAD1, GSK3A, VIM, SYN1, CYP11A1, NOG, RASGRF1, NFAT5, CTAG1A, RASA2, NOS3, EIF4EBP1, BATF2, PRAM1, EEF1A1, RELA, IRF3, IFNA1, ARHGDIB,
DSCR8, IKBKG, TOP1, WNT1, HSPA1A, TNFAIP6, MAP2K1, MEN1, CASP9, PLAUR, CCR5, TLR1, BBC3, CISH, CDKN1B, IL1A, SIRT7, APOBEC3G, PDCD1, TGFBR2, KLF2, ADORA2A, BAX, IBSP, KRT5,
MRAP, NTN1, MMP2, TLR3, ULK3, WNT5A, CD40, SPEN, CD86, H4C16, KITLG, MSR1, MAP3K11, FAM131B, CAPN6, ODC1, FOXC2, IL17RC, SPTLC2, NANOG, TG, CDC6, CHL1, BHLHE40, CD1A,
FOSL1, CACNB4, CRK, REL, HDAC4, AKT3, TBX2, WDTC1, SORBS3, BIRC3, PRRT2, PAX5, CDK10, SUCLG2, H1-0, PRF1, RAG2, LAMP1, BACE1, MOS, DUSP9, PKD2, CDX2, PDK2, MAP3K21,
IFNG, NCF4, HPRT1, DAPK3, TYK2, SNCA, KLF5, PFN1, RASGRP1, DHFR, ADRB1, PTHLH, BLVRB, CNKSR1, RABEP1, HNF4A, LAT, CCL21, H4C6, CAPN3, NCK1, ADCY10, HSPA5, GCLC, CRYGS,
RRAS2, MSN, IL17A, DUSP22, PNOC, A1BG, MRPL49, CENPF, PPP1CB, RHOG, KAT6A, ARHGAP1, SPAG9, PAQR3, CHEK1, KAT5, CTSK, CHUK, NODAL, RASGRP2, YY1, SERPINE1, HAVCR2, MAPK4, LPAR2,
EP300, TPR, PTGS2, BLK, FLNA, SRC, RAP2A, CTSD, CAPN15, TPX2, CAV1, RAC3, SOX6, CDKL1, UBE2V2, KDM4B, CXCL1, HBEGF, TYMS, CKS1B, SP7, ACVR1, MMP14, APP, DRD4,
CSF1, FLT4, GNB1, CELF1, CYP19A1, DKK1, SLC34A2, EPHB2, TCOF1, DUSP3, IRAK4, RCC1, DHH, WDFY2, RBFOX3, MKKS, SPTLC3, MAPK11, TRRAP, FOXO6, SMN1, DVL2, BRD4, ARL8A, TBL1XR1,
PPP1R15A, ARTN, IDO1, H4C13, APAF1, CAPN13, F3, ASCL1, LAMTOR3, IL17B, WDR62, SOX10, HTR1A, EOMES, CDC42, OPRM1, CRABP2, KMT2A, ATR, PPP1R1B, MYOG, TGM5, RCBTB1, NFATC2, NTRK1,
BMF, TJP2, BMI1, TNF, RAB7A, ASPG, DDIT3, GTPBP4, MINK1, CFL2, CD74, PNPO, SRMS, FGR, CRYAA, MAU2, NES, RGCC, CRP, PID1, RACK1, PIK3C2A, PLA2G6, IGHV4-38-2, IL18,
IMPA1, GLS2, CREB1, MMP3, NIM1K, LRP8, E2F3, HRK, GUK1, KLF10, TRAF3IP3, PPP1R14A, S100B, ROCK1, SLC2A14, STX7, DUOX1, MAPK3, ELAVL3, NAB2, UBE2N, CCL2, ERBB4, GLI3, NR0B2,
EFNB1, TCF7L2, HCK, GRM3, DVL3, ABCD4, PKN2, MAPK8, PSMC6, LIFR, GAB2, OPRK1, WNT7B, AKT2, PLEC, FASLG, CCNA2, H2BC21, IDH2, CASP8, SULT2B1, IGF1, SNAI2, UBE2D1, TNIP2,
CWC22, WRAP53, TRAF6, IFNA2, DRD1, SELP, BTK, TRH, IL5, VDR, RHOQ, WNT3, SLC2A4, RHOD, FGF9, CRYGA, CIP2A, ACVRL1, CD70, CTNND1, CD33, MAP3K15, TYR, PI3, ITGB4,
VDAC1, IL7, TBX21, NRAS, BIRC5, RND2, STK24, MAP3K20, SLC1A2, EEF2K, TGM6, RGS12, PTPRA, SIRPA, VEGFD, SOD2, GRIK2, TNFSF10, SNAI1, SYK, EDNRB, CTAG1B, PAX6, CD28, RPS6KA5,
PTEN, DDR2, TSSK4, IL13, FBXO36, TRAF3, CD47, PPM1B, SPHK1, WNT5B, ACKR3, NFE2L2, CXCL10, UCK2, STC2, FFAR1, DSTN, SPACA1, MAPK8IP2, RRAS, H4C8, FGF5, DUSP7, ARR3, H4C11,
GRIN2B, INPP4B, WEE1, PIK3CB, OXSR1, TNS1, TIMP3, TNC, PDIK1L, ENO1, RGS2, PRKCA, CALR, NFATC3, WDR38, AREG, BLVRA, ARRB2, MT-CYB, ARRB1, PRKD1, F13A1, IL17RA, PDGFRB, E2F2,
HSPA8, GNRH1, RANBP1, CD8A, TGFB3, FUT4, EIF4G1, ATF4, GPT, HSP90B1, AKAP17A, RASGRP4, PLA2G4E, RAF1, GRM5, CSRNP3, EIF4A1, WNT8B, ACHE, HK1, TGM4, TRIB1, JUP, UCKL1, CENPC,
IRAK1, UGP2, ADAM17, PBK, KRT14, KLRK1, HSPB3, GAP43, PRKAA1, IGF2, RAP1GAP, RB1, TSHR, CAMK1, CCK, DDR1, TGFB1, VASP, ADORA2B, SLC2A2, COL18A1, AKT1S1, CXCL9, YBX1, GAB1,
GLS, NOTCH2, CAPN7, CSRNP2, SPRED2, MXD3, IL33R, NR4A2, PNKD, CCN2, PPP1R12A, CCNB1, B2M, ANXA1, SMAD3, STAT5A, SIRT4, YWHAE, SGK3, ARHGAP35, TLR6, ATF7, PIK3R1, CPEB1, CDH2,
FGFR3, ACTG1, CXCL2, TPM3, RHOC, RTKN, CIB1, FOXO1, PAK3, NRK, EFNA1, SLC7A11, IL4, DNTT, MFHAS1, SACK1B, TLR4, PCDH1, WNT2, RELN, MTDH, CSNK2A1, RPS6KB1, CTSL, OGT,
PRKCH, PPP1CA, CEBPB, GNA15, CALCA, SHOC2, PMEL, NOTCH4, NRP1, MYOD1, SELL, STK11, PGK1, SOD1, PAK4, ESS2, UBE2V1, SELE, CLIP3, HOMER1, SIK1, NUP214, IFNB1, MAPK13, PADI4,
TNFRSF10D, VAV1, ITGA5, VEGFB, COL2A1, DDX53, IL3RA, CHEK2, ANO1, KIF5B, ARHGEF1, LGR5, RNPEP, TRIM24, ARF6, ETS1, BUB1, SST, CDKN2C, FAS, RPS6KA2, TFF3, CD68, WWTR1, RUNX2,
TBX19, FCGR1A, RTL10, WNT3A, ERCC2, CBL, SOCS7, CCND3, RHOA, SOCS3, DUSP19, ALK, TSSK3, CCSER1, TRIB2, CARM1, NTF3, MSTN, UBE2E1, RPS27A, TRPC6, BMX, MUC1, TBP, TNS2,
TXN, DNAJB1, PAX8, MAPKAPK3, KCND2, ESR2, MAVS, UBE2D4, WNT2B, BCL6, LPAR1, BMP2, CREB5, TRAF4, TXNDC9, TSSK1B, NME1, TSSK6, FGFR4, CARTPT, ID1, PRSS12, PLK1, CFTR, LIG4,
THY1, SAG, PEBP4, PCSK6, RAPGEF4, XPO1, ACE, RRM1, SOS1, CYP1A1, EPRS1, USF1, PRKDC, ATF6, TWIST1, MLST8, WNT16, CHKA, CLDN2, CYP17A1, SARM1, MAGEA3, MAP3K13, RIBC2, MAP4,
HMGB1, TAGLN, BRCA2, RBX1, PDPK1, PIK3CG, MPZL1, TBL1X, ACVR1B, PRDM10, FLT3LG, THBS1, DPP4, ADRB2, PRDM16, CGA, H4C9, PGLYRP4, IGFBP7, JDP2, CRKL, MAP2K5, PRKCD, CAPN11, CCND1,
HRAS, H4C15, IKBKE, TNFRSF11B, MYO18A, PPIA, PTPN11, NOD2, JUNB, ESR1, FOXC1, SHH, MECP2, PPM1L, S100A8, FXYD5, EIF4EBP2, TSNARE1, RHOB, AGER, DIRAS3, PGF, IRF1, CRYGC, DUSP10,
ANGPT1, BANF1, LRRK1, TNFRSF4, F2, TNFRSF1A, IER3, H2AX, EPB42, CDC25B, CLDN4, CAMK4, CASP2, SCNN1A, MSH2, ITPKC, VCL, GATA2, NGFR, CCL5, VTN, GGTLC3, WNT8A, MAP3K19, DECR1,
RHOBTB2, MAP2K4, TLR10, CCDC134, SUCLG1, EPHA1, DAP, SHC1, KDM1A, CD4, AFDN, SND1, KLF11, CD2, MDM4, CYLD, NCOA4, TBX5, TIMP1, DNMT3B, TIMP2, NTRK3, TBX3, APOE, PDGFA,
SLC6A4, MAPK1, TK1, PLCG2, MAPK14, ALDH1A1, LIN28A, GRB10, TXK, PLAU, CD276, PTPN1, PPP1CC, CD24, ACAN, MTBP, GADD45B, MAP1LC3B, VDAC3, BMP4, IKBKB, DUSP2, DCXR, DHCR24, CRYAB,
LGALS3, TRIB3, S1PR2, VRK2, HDAC9, CCNG2, RALBP1, TNFRSF13C, CDKN1A, KRT19, CDKN2A, ABCC1, ADIPOQ, BRAF, TRPV1, UBC, MYF6, ANGPT2, ERN1, CHRNA4, UBE2E2, IGFBP1, MLANA, RALA, GDNF,
RANBP2, F2RL1, ACSBG1, NKX2-1, PTGER4, NHERF1, LRP2, AGTR2, BRCA1, PPP4R3A, IL11, PTK6, IRF7, PPM1N, FGF3, PLG, CDKN2B, RASSF5, SCT, ICAM1, BNIP3, ERCC1, PLA2G1B, RASD1, SAXO6,
RAP1A, CSF2, BAG1, PGR, FGF19, SPI1, LHCGR, GNAS, KSR1, EPHB4, GTF2IRD2B, DUSP8, DEPTOR, S100A4, ITPR1, CD80, GDF15, IQGAP1, ADRA1D, CDK1, E2F4, ETV1, ATRX, IRF9, ADCYAP1,
RPL5, STYXL1, C4BPB, CASP7, EWSR1, RBL2, MDM2, KCNJ1, ETV4, SCN10A, ELF3, TBX1, TBX6, RDX, RB1CC1, ANXA5, EIF4E, SYT2, TPCN1, XBP1, HDAC3, TBX4, FADD, SREBF1, PML,
KAT7, UBE2T, STRN, SRF, PEA15, BCL2, SCRIB, MAP4K2, INSRR, SOX4, SIRT5, CASP6, MEF2C, PEBP1, HP, MAGI2, BCAR1, MYBL2, ARF1, PTGER3, TNFRSF9, FBXW7, APC, RPS6, MC1R,
HDAC6, MAP3K9, ALOX5, INHBA, NHERF2, ITK, POU5F1, LEPR, NFRKB, SMAD5, APTX, EIF1AX, SYNGAP1, IL6R, IRAK2, NGDN, FURIN, RPTOR, RAB5A, VDAC2, ABCG2, CD40LG, STAT5B, CAPN8, CLIP1,
NOS1, APPL1, RPL22, FRS2, CRIPTO, BDNF, TGFBR1, TIE1, ADRA1B, NGF, IL17RD, FGFR1, EGR2, NFATC1, SDHB, BCL2L1, MAPK12, PTPN5, RHOJ, RPL11, AFP, H2AC20, FOXM1, ITGB1, LRP1B,
CYP1B1, BTC, PRKAA2, DLG1, GADD45G, XIRP1, CCL20, CD163, CDH13, CAPN12, RPS6KB2, A1BG-AS1, SPRY2, ATG13, TSC1, SMARCB1, SOCS4, EVL, MAP3K6, ITSN1, P2RY2, ITIH3, PASK, FOXG1, SPRY4,
TUBB, CABIN1, TGM7, RARA, IPMK, BAK1, HDAC2, EVPL, CCR7, FGF1, CYBB, MAPKBP1, SLC9A3, MAP3K10, PSEN1, GAS6, FOXD3, CD34, ENAH, CASP1, KLF6, MMP7, SCIN, MAP3K7, ZDHHC13,
KNG1, WNT9A, NTF4, ZNF33A, COX8A, PHB1, CD48, UHMK1, CDC25A, BMP6, EPCAM, PDK1, FOXA1, PRDX2, MARCKS, VCAM1, NR4A1, TAC1, THOC5, FOXH1, ADRA1A, RAP2B, PMS2, ICMT, GZMB,
RAB11A, MTOR, NSG2, VEGFA, PKN3, GADD45A, FGF4, MAF, HMOX2, ANTXR2, WDR6, LRP1, IL2RG, SLC25A19, ITGAM, RBPJ, FOSL2, AHR, RHOV, CRH, HSPB2, NR2C2, WNT4, LRP6, MEGF11,
GAB3, GAPDH, CCL3, H4C14, STAT2, TET2, PTCH1, NSD2, DAXX, FLII, BMP7, FGF8, CNTF, PTH, ARAF, ATG12, STAT1, SLAMF1, LDHA, MSLN, LCN2, LPIN1, UBE2D2, WNT10A, PIK3CA,
P4HB, CLU, SH2D1A, DUSP5, TNFSF4, CDK9, CFLAR, ADRA2A, CTRB1, MYC, SLC2A1, HMOX1, MNT, CCNE1, TNK2, DDIT4, GRIN2A, BRD7, BIRC7, ESM1, MAPK9, ZDHHC17, GNAQ, MGMT, SIRT1,
GRB2, STX17, CACNA2D1, PNCK, CD19, EREG, CAMK2A, CACNA1C, IGF2R, HSPE1, KDM6A, GSK3B, FOS, GNG2, ESAM, EIF4B, ABCB5, MIF, PIM1, RIGI, PPM1A, F10, SRSF2, JAK2, TSC2,
ATG5, KAT6B, EPHA2, TERT, RHD, CSF3R, SERPINE2, TGM1, DICER1, YES1, MAP3K3, GAK, AGO2, RNASE3, SEMA3C, TNFSF13B, MTNR1A, NOX1, SOCS6, IDH1, CYP3A4, CAPN9, NR3C1, MSI1, IL1B,
NT5E, EEF2, PDCD4, H4C2, IQGAP2, EGR1, ETV6, TRAF1, CDKN3, KIT, TNFRSF14, CRYBB2, ERBIN, SLC9A1, SH3RF3, SOX21, JAK1, PRKCE, TNKS, GLI1, OSBP, IRS2, TAB1, TLR5, PIK3CD,
BGLAP, PARP1, SH3RF1, SLK, BMPR1B, ALDH7A1, DCT, PDE4A, MGA, CSK, INPP5D, SMAD6, CHGA, PGGT1B
